# abnormal response to CNS ischemic injury

Organism: Mus musculus
Source: Mouse Genome Informatics, Mammalian Phenotype annotations of single-gene genotypes

altered response to lack of adequate blood flow, due to trauma or disease, to support the normal functioning of a tissue in the central nervous system

Genes whose perturbation gives this phenotype (9):
- Apoe (apolipoprotein E): Apoe<tm3(APOE_i3)Sfu>/Apoe<tm3(APOE_i3)Sfu> PMID:12638732; Apoe<tm2(APOE_i2)Sfu>/Apoe<tm2(APOE_i2)Sfu> PMID:12638732; Apoe<tm1(APOE_i4)Sfu>/Apoe<tm1(APOE_i4)Sfu> PMID:12638732
- Cdkn1a (cyclin dependent kinase inhibitor 1A): Cdkn1a<tm1Tyj>/Cdkn1a<tm1Tyj> PMID:15067031
- F12 (coagulation factor XII (Hageman factor)): F12<tm1Pbfd>/F12<tm1Pbfd> PMID:16533887
- Hacl2 (2-hydroxyacyl-CoA lyase 2): Ilvbl<em1(IMPC)Bay>/Ilvbl<em1(IMPC)Bay> PMID:38987239
- Kcnk2 (potassium channel, subfamily K, member 2): Kcnk2<tm1Lzd>/Kcnk2<tm1Lzd> PMID:15175651
- Plat (plasminogen activator, tissue): Plat<tm1Mlg>/Plat<tm1Mlg> PMID:19147818
- Prkcd (protein kinase C, delta): Prkcd<tm1Msg>/Prkcd<tm1Msg> PMID:15232611
- Ptgs2 (prostaglandin-endoperoxide synthase 2): Ptgs2<tm1Unc>/Ptgs2<tm1Unc> PMID:11158633
- Rtn4r (reticulon 4 receptor): Rtn4r<tm1Matl>/Rtn4r<tm1Matl> PMID:21057507

Further genes annotated to more specific terms (74):
- Adora2a (adenosine A2a receptor)
- Adprs (ADP-ribosylserine hydrolase)
- Akt1s1 (AKT1 substrate 1)
- Apold1 (apolipoprotein L domain containing 1)
- Aqp4 (aquaporin 4)
- C3 (complement component 3)
- Cacna1a (calcium channel, voltage-dependent, P/Q type, alpha 1A subunit)
- Camk2a (calcium/calmodulin-dependent protein kinase II alpha)
- Cav1 (caveolin 1, caveolae protein)
- Cd1d1 (CD1d1 antigen)
- Cd40 (CD40 antigen)
- Cd40lg (CD40 ligand)
- Cnr1 (cannabinoid receptor 1)
- Cntf (ciliary neurotrophic factor)
- Cst3 (cystatin C)
- Cx3cl1 (C-X3-C motif chemokine ligand 1)
- Dapk1 (death associated protein kinase 1)
- Egr1 (early growth response 1)
- Enoph1 (enolase-phosphatase 1)
- Entpd1 (ectonucleoside triphosphate diphosphohydrolase 1)
- Esm1 (endothelial cell-specific molecule 1)
- F11 (coagulation factor XI)
- F2rl1 (F2R like trypsin receptor 1)
- Faim2 (Fas apoptotic inhibitory molecule 2)
- Folh1 (folate hydrolase 1)
- Gpx1 (glutathione peroxidase 1)
- Gpx3 (glutathione peroxidase 3)
- Gsn (gelsolin)
- Herpud1 (homocysteine-inducible, endoplasmic reticulum stress-inducible, ubiquitin-like domain member 1)
- Hspa12a (heat shock protein family A (Hsp70) member 12A)
- Hspa1b (heat shock protein family A (Hsp70) member 1B)
- Hsph1 (heat shock 105kDa/110kDa protein 1)
- Hyou1 (hypoxia up-regulated 1)
- Il10 (interleukin 10)
- Il18 (interleukin 18)
- Itgam (integrin alpha M)
- Itprip (inositol 1,4,5-triphosphate receptor interacting protein)
- Malat1 (metastasis associated lung adenocarcinoma transcript 1 (non-coding RNA))
- Mapk8ip1 (mitogen-activated protein kinase 8 interacting protein 1)
- Mir326 (microRNA 326)
- Mmp9 (matrix metallopeptidase 9)
- Mrpl3 (mitochondrial ribosomal protein L3)
- Nbeal2 (neurobeachin-like 2)
- Ndrg4 (N-myc downstream regulated gene 4)
- Neil3 (nei like 3 (E. coli))
- Nfe2l2 (nuclear factor, erythroid derived 2, like 2)
- Nos1 (nitric oxide synthase 1, neuronal)
- Nos2 (nitric oxide synthase 2, inducible)
- Notch3 (notch 3)
- Nox4 (NADPH oxidase 4)
- Olfm1 (olfactomedin 1)
- Pacc1 (proton activated chloride channel 1)
- Panx2 (pannexin 2)
- Pla2g4a (phospholipase A2, group IVA (cytosolic, calcium-dependent))
- Pld1 (phospholipase D1)
- Plp2 (proteolipid protein 2)
- Plppr5 (phospholipid phosphatase related 5)
- Ppif (peptidylprolyl isomerase F (cyclophilin F))
- Pspn (persephin)
- Ptger2 (prostaglandin E receptor 2 (subtype EP2))
- Rabep2 (rabaptin, RAB GTPase binding effector protein 2)
- Serpinf2 (serine (or cysteine) peptidase inhibitor, clade F, member 2)
- Slc8a3 (solute carrier family 8 (sodium/calcium exchanger), member 3)
- Snta1 (syntrophin, acidic 1)
- Stim2 (stromal interaction molecule 2)
- Stip1 (stress-induced phosphoprotein 1)
- Tlr2 (toll-like receptor 2)
- Tlr4 (toll-like receptor 4)
- Tmbim6 (transmembrane BAX inhibitor motif containing 6)
- Ucp2 (uncoupling protein 2 (mitochondrial, proton carrier))
- Unc13d (unc-13 homolog D)
- Ung (uracil DNA glycosylase)
- Uqcrc1 (ubiquinol-cytochrome c reductase core protein 1)
- Vwf (Von Willebrand factor)

Identifier: MP:0003075
Synonyms: abnormal response to CNS ischaemic injury; altered response to CNS ischaemic injury; altered response to CNS ischemic injury
Parent terms: is a abnormal nervous system physiology; is a abnormal response to injury
Child terms with annotated genes: increased susceptibility to ischemic brain injury (36); decreased susceptibility to ischemic brain injury (44)
